DNA strand elongation involved in DNA replication
Danio rerio, Gene Ontology annotations

The process in which an existing DNA strand is extended by activities including the addition of nucleotides to the 3' end of the strand, complementary to an existing template, as part of DNA replication.

Identifier: GO:0006271
Synonyms: DNA replication elongation
Parent terms: is a DNA strand elongation; part of DNA-templated DNA replication
Child terms with annotated genes: leading strand elongation (3); lagging strand elongation (4)
Aspect: biological process
Evidence codes: IBA biological aspect of ancestor

Genes annotated directly (3):
- mcm3 (minichromosome maintenance complex component 3): involved in, IBA
- pold2 (polymerase (DNA directed), delta 2, regulatory subunit): involved in, IBA
- pold3 (polymerase (DNA-directed), delta 3, accessory subunit): involved in, IBA

Further genes annotated to more specific terms (6):
- dna2 (DNA replication helicase/nuclease 2)
- lig1 (DNA ligase 1)
- lig3 (DNA ligase 3)
- pcna (proliferating cell nuclear antigen)
- pola1 (polymerase (DNA directed), alpha 1)
- pole (polymerase (DNA directed), epsilon)
